Growth hormone-secreting pituitary adenoma
Homo sapiens, miEAA, MNDR precursor

microRNAs (58):
hsa-mir-200c, hsa-mir-885, hsa-mir-585, hsa-mir-381, hsa-mir-185, hsa-mir-625, hsa-mir-302c, hsa-mir-96, hsa-mir-32, hsa-mir-542, hsa-mir-483, hsa-mir-374b, hsa-mir-145, hsa-mir-26b, hsa-mir-222, hsa-mir-136, hsa-mir-510, hsa-mir-16-1, hsa-mir-15a, hsa-mir-30a, hsa-let-7a-3, hsa-mir-654, hsa-mir-744, hsa-mir-491, hsa-mir-574,
hsa-mir-31, hsa-mir-193a, hsa-mir-552, hsa-mir-29b-1, hsa-mir-548b, hsa-mir-490, hsa-mir-15b, hsa-mir-340, hsa-let-7b, hsa-mir-525, hsa-mir-570, hsa-mir-183, hsa-mir-17, hsa-mir-503, hsa-mir-186, hsa-mir-30b, hsa-mir-34b, hsa-mir-524, hsa-mir-99b, hsa-mir-629, hsa-mir-548c, hsa-mir-192, hsa-mir-144, hsa-mir-141, hsa-mir-196a-2,
hsa-mir-212, hsa-mir-126, hsa-mir-769, hsa-mir-519d, hsa-mir-143, hsa-mir-561, hsa-mir-432, hsa-mir-200b
